# eurydendroid cell differentiation

Organism: Danio rerio
Source: ZFIN single-gene phenotypes, by affected structure or process
Aspect: biological process

The process in which neuroblasts acquire specialized structural and/or functional features that characterize the mature eurydendroid cell. Differentiation includes the processes involved in commitment of a neuroblast to a eurydendroid cell fate. A eurydendroid cell is an efferent neuron found in the cerebellar cortex of teleosts.

Genes whose perturbation gives this phenotype (2):
- nrg1 (neuregulin 1): (disrupted) vu12Tg + MO1-nrg1 ZDB-PUB-081114-9
- disc1 (DISC1 scaffold protein): (disrupted) vu12Tg + MO1-disc1 ZDB-PUB-081114-9

Identifier: GO:0021755
Parent terms: is a cell differentiation in hindbrain; is a central nervous system neuron differentiation; part of cerebellar cortex formation
